Organism: Mus musculus
Source: miEAA, miRTarBase mature

microRNAs (4):
- mmu-let-7b-5p
- mmu-miR-136-5p
- mmu-miR-26a-5p
- mmu-miR-30e-5p

microRNA set: Bcl7c
